Organism: Mus musculus
Source: Gene Ontology annotations
Aspect: biological process
Evidence codes: IEA electronic annotation; IMP mutant phenotype; ISO sequence orthology; ISS sequence or structural similarity

Genes annotated directly (3):
- Kcnb1 (potassium voltage gated channel, Shab-related subfamily, member 1): involved in, ISS; ISO; IEA
- Map2k7 (mitogen-activated protein kinase kinase 7): acts upstream of or within, IMP PMID:25100604
- Mir124a-1 (microRNA 124a-1): acts upstream of or within, IMP PMID:21857657

Further genes annotated to more specific terms (7):
Bag1, Clcf1, Crlf1, Map2k4, Map3k12, Vps54, Zpr1

GO term: regulation of motor neuron apoptotic process
Any process that modulates the frequency, rate or extent of motor neuron apoptotic process.
Identifier: GO:2000671
Synonyms: regulation of motoneuron apoptosis
Parent terms: is a regulation of neuron apoptotic process
Regulates: regulates motor neuron apoptotic process
Child terms with annotated genes: negative regulation of motor neuron apoptotic process (7)
